oxoglutarate dehydrogenase deficiency
Homo sapiens, Rat Genome Database disease ontology annotations

An amino acid metabolic disorder that is characterized by infantile and pediatric onset basal ganglia-associated movement disorders, hypotonia, developmental delays, ataxia, and seizures and that has material basis in homozygous mutation in the oxoglutarate dehydrogenase gene (OGDH) on chromosome 7p13.

Identifier: DOID:0081326
Synonyms: 2-alpha-ketoglutarate dehydrogenase deficiency; 2-ketoglutarate dehydrogenase deficiency; alpha-ketoglutarate dehydrogenase deficiency; ALPHA-KGD DEFICIENCY; OGDHD; OGDH-RELATED DISORDER
Parent terms: is a autosomal recessive disease; is a amino acid metabolic disorder
Evidence codes: EXP inferred from experiment; IAGP association of genotype and phenotype

Genes annotated directly (2):
- DLST (dihydrolipoamide S-succinyltransferase): IAGP from ClinVar
- OGDH (oxoglutarate dehydrogenase): EXP from CTD; IAGP from ClinVar; IAGP from OMIM; 3 more
